mercury ion transport
Rattus norvegicus, Gene Ontology annotations

The directed movement of mercury (Hg) ions into, out of or within a cell, or between cells, by means of some agent such as a transporter or pore.

Identifier: GO:0015694
Synonyms: mercury transport
Parent terms: is a transition metal ion transport; is a monoatomic cation transmembrane transport; part of detoxification of mercury ion
Aspect: biological process
Evidence codes: IEA electronic annotation; IMP mutant phenotype; ISO sequence orthology

Genes annotated directly (2):
- Slc39a8 (solute carrier family 39 member 8): involved in, IEA; ISO
- Abcc2 (ATP binding cassette subfamily C member 2): acts upstream of or within, ISO | involved in, IMP PMID:21134393
